# regulation of intracellular signal transduction

Organism: Aspergillus nidulans FGSC A4
Source: Gene Ontology annotations
Aspect: biological process
Evidence codes: IBA biological aspect of ancestor; IEA electronic annotation

Any process that modulates the frequency, rate or extent of intracellular signal transduction.

Genes annotated directly (3):
- ANIA_01545 (protein phosphatase 2A regulatory subunit CDC55): involved in, IEA
- ANIA_03735 (GTPase-activating protein BUD2): involved in, IBA
- ANIA_08181 (ACT domain-containing protein): involved in, IBA

Further genes annotated to more specific terms (61):
ANIA_00953, sec13, ANIA_06590, ANIA_02222, ANIA_06120, ANIA_10756, cdcA, ANIA_00439, AN3737, ANIA_08796, ANIA_10564, ANIA_06709, ANIA_01688, rhbA, ANIA_05815, ANIA_03702, ANIA_10138, ANIA_04085, ANIA_04349, npr3, sly1, ANIA_08404, ANIA_03438, ANIA_07554, ANIA_04189,
ANIA_07695, ANIA_06308, ANIA_00575, ANIA_07650, capA, ANIA_04685, psrA, dspD, rho2, ANIA_00167, ANIA_05495, hosA, ANIA_04998, ANIA_09413, sskA, ANIA_00103, pdeA, ptcG, ANIA_05973, ANIA_10780, ANIA_03090, ANIA_04518, ANIA_03065, cpcB, ste20,
ANIA_00281, ANIA_08836, ANIA_00112, ANIA_01762, iml1, ANIA_04598, pdeB, ANIA_06611, ANIA_08701, ANIA_03927, ANIA_05889

Identifier: GO:1902531
Synonyms: regulation of intracellular signaling cascade; regulation of intracellular signaling chain
Parent terms: is a regulation of signal transduction
Regulates: regulates intracellular signal transduction
Child terms with annotated genes: regulation of TOR signaling (19); regulation of hippo signaling (1); regulation of canonical NF-kappaB signal transduction (1); regulation of MAPK cascade (11); regulation of calcium-mediated signaling (3); regulation of small GTPase mediated signal transduction (19); regulation of phosphatidylinositol 3-kinase/protein kinase B signal transduction (2); regulation of stress-activated protein kinase signaling cascade (3); regulation of cAMP/PKA signal transduction (2); regulation of cell cycle checkpoint (6); negative regulation of intracellular signal transduction (27); positive regulation of intracellular signal transduction (20); regulation of SREBP signaling pathway (1)
